# 3-alpha-hydroxysteroid 3-dehydrogenase [NAD(P)+] activity

Organism: Homo sapiens
Source: Gene Ontology annotations
Aspect: molecular function
Evidence codes: EXP inferred from experiment; IDA direct assay; IEA electronic annotation

Catalysis of the reaction: a 3alpha-hydroxysteroid + NAD(P)+ = a 3-oxosteroid + NAD(P)H + H+.

Genes annotated directly (5):
- AKR1C1 (aldo-keto reductase family 1 member C1): enables, EXP PMID:10998348; EXP PMID:11013348; EXP PMID:11995921; EXP PMID:12604236; 2 more
- AKR1C2 (aldo-keto reductase family 1 member C2): enables, EXP PMID:10998348; EXP PMID:11995921; EXP PMID:12604236; EXP PMID:14672942; 5 more
- AKR1C3 (aldo-keto reductase family 1 member C3): enables, EXP PMID:11165022; EXP PMID:7650035; EXP PMID:9415401; EXP PMID:9927279; 1 more
- AKR1C4 (aldo-keto reductase family 1 member C4): enables, EXP PMID:10634139; EXP PMID:10998348; EXP PMID:11158055; EXP PMID:14672942; 5 more
- DHRS7 (dehydrogenase/reductase 7): enables, IEA

Identifier: GO:0140169
Parent terms: is a steroid dehydrogenase activity, acting on the CH-OH group of donors, NAD or NADP as acceptor
